dorsal convergence (GO:0060030)
Danio rerio, FishEnrichr library GO Biological Process GeneRIF

Set type: genes linked to the term through PubMed papers that mention both

Genes (11):
- 192346
- cxcl12a (C-X-C motif chemokine ligand 12a)
- cxcr4b (C-X-C motif chemokine receptor 4b)
- gata2b (GATA binding protein 2b)
- gna13b (G protein subunit alpha 13b)
- lpp (LIM domain containing preferred translocation partner in lipoma)
- map1b (microtubule-associated protein 1B)
- s1pr2 (sphingosine-1-phosphate receptor 2)
- scrib (scribble planar cell polarity protein)
- vangl2 (VANGL planar cell polarity protein 2)
- vegfc (vascular endothelial growth factor c)
